Organism: Sus scrofa
Source: Gene Ontology annotations
Aspect: molecular function
Evidence codes: IBA biological aspect of ancestor; IEA electronic annotation

Genes annotated directly (5):
- ADAMTSL2 (ADAMTS like 2): enables, IEA
- LTBP1 (latent transforming growth factor beta binding protein 1): enables, IBA; IEA
- LTBP2 (latent transforming growth factor beta binding protein 2): enables, IBA
- MFAP5: enables, IEA
- VWA1 (von Willebrand factor A domain containing 1): enables, IEA

GO term: microfibril binding
Binding to a microfibril, any small fibril occurring in biological material.
Identifier: GO:0050436
Parent terms: is a extracellular matrix binding
